porencephaly
Mus musculus, Alliance of Genome Resources disease annotations

A brain disease that is characterized by encephalomalacia and cystic brain lesions.

Identifier: DOID:0060263
Synonyms: ADT1P; congenital porencephaly; developmental porencephaly; encephaloclastic porencephaly; familial porencephalic white matter disease; Familial Porencephaly
Parent terms: is a microcephaly; is a Malformations of Cortical Development, Group III
Child terms with annotated genes: autosomal dominant brain small vessel disease 2A (1)
Evidence codes: IEA electronic annotation; TAS traceable author statement

Associated genes (2):
- Col4a2 (collagen, type IV, alpha 2): implicated via orthology, IEA based on COL4A2 (Hsa)
- Col4a1 (collagen, type IV, alpha 1): implicated, TAS (Col4a1<deltaex40>) PMID:15905400
